Relations of Homo sapiens STMP1 in curated interaction databases, through Pathway Commons

STMP1 interacts with BMI1 (IntAct) [PMID 34316702]; SGTA (IntAct/BioGRID) [PMID 32296183].